Organism: Homo sapiens
Source: miEAA, HMDD precursor

microRNAs (15):
hsa-mir-146a, hsa-mir-17, hsa-mir-29b-1, hsa-mir-21, hsa-mir-29c, hsa-mir-29b-2, hsa-mir-29a, hsa-mir-107, hsa-mir-324, hsa-mir-126, hsa-mir-186, hsa-mir-192, hsa-mir-204, hsa-mir-155, hsa-let-7d

microRNA set: Kidney Diseases [unspecific]
